Organism: Danio rerio
Source: Alliance of Genome Resources disease annotations
Evidence codes: IEA electronic annotation

Associated genes (10):
- capn1 (calpain 1): implicated via orthology, IEA based on CAPN1 (Hsa), CalpB (Dme)
- capn12 (calpain 12): implicated via orthology, IEA based on CalpB (Dme)
- capn1a (calpain 1, (mu/I) large subunit a): implicated via orthology, IEA based on CAPN1 (Hsa), CalpB (Dme)
- capn1b (calpain 1, (mu/I) large subunit b): implicated via orthology, IEA based on CAPN1 (Hsa), CalpB (Dme)
- capn2a (calpain 2, (m/II) large subunit a): implicated via orthology, IEA based on CalpB (Dme)
- capn2b (calpain 2, (m/II) large subunit b): implicated via orthology, IEA based on CalpB (Dme)
- capn2l (calpain 2, (m/II) large subunit, like): implicated via orthology, IEA based on CalpB (Dme)
- capn3a (calpain 3a, (p94)): implicated via orthology, IEA based on CalpB (Dme)
- capn8 (calpain 8): implicated via orthology, IEA based on CalpB (Dme)
- zgc:136872 (zgc:136872): implicated via orthology, IEA based on CalpB (Dme)

Disease: hereditary spastic paraplegia 76
A hereditary spastic paraplegia that has material basis in mutation in the CAPN1 gene on chromosome 11q13.
Identifier: DOID:0110821
Synonyms: autosomal recessive hereditary spastic paraplegia-76; autosomal recessive spastic paraplegia 76; autosomal recessive spastic paraplegia type 76; spastic paraplegia-76; SPG76; spinocerebellar ataxia, CAPN1-related
Parent terms: is a autosomal recessive disease; is a hereditary spastic paraplegia
